# Ovarian Reserve

Organism: Homo sapiens
Source: Enrichr library PhenGenI Association 2021
Set type: genes mapped to variants associated with a trait
Resource: https://www.ncbi.nlm.nih.gov/gap/phegeni

Genes (12):
- GRIN2B (glutamate ionotropic receptor NMDA type subunit 2B)
- ITIH2 (inter-alpha-trypsin inhibitor heavy chain 2)
- ITIH5 (inter-alpha-trypsin inhibitor heavy chain 5)
- LINC01108 (long independently transcribed non-coding RNA 1108)
- MIR548AD (microRNA 548ad)
- NPR3 (natriuretic peptide receptor 3)
- RPL6P17 (ribosomal protein L6 pseudogene 17)
- SLC25A5P2 (solute carrier family 25 member 5 pseudogene 2)
- SPTY2D1 (SPT2 chromatin protein domain containing 1)
- TMEM86A (transmembrane protein 86A)
- VN1R20P (vomeronasal 1 receptor 20 pseudogene)
- WNT7A (Wnt family member 7A)
